Abnormal oral glucose tolerance
Homo sapiens, DisGeNET, all sources

UMLS: C1847425
Class: Finding

Score 0.1 to 0.3 (15):
BLK, CEL, GCK, HNF4A, HSD3B2, INS, PDX1, KCNJ11, NEUROD1, PAX4, SLC5A1, ABCC8, HNF1A, KLF11, APPL1
